Gene list: BL1485 (MLST8)
Species: Homo sapiens
Database: Harmonizome dataset NURSA Protein Complexes
Set type: protein complex
Association: protein-protein complex associations by identification of protein in complex recovered using IP-MS
Measurement: protein complex by immuno-precipitation followed by mass spectrometry

Genes (121):
ACTB, ACTC1, ACTG1, ACTG2, AHNAK, AIMP2, ANKHD1-EIF4EBP3, ANKRD17, ARHGEF2, ASPSCR1, CACNA1B, CAPNS1, CCAR2, CCT6A, CCT7, CEP55, CLASP1, CLTC, CLUH, CNOT1, CNOT7, CNOT9, COPZ1, CYFIP1, DCD,
DDB1, DIAPH1, DYNLL2, EEF1A1, EEF1A2, EIF3K, EIF4A1, EIF4A2, EIF4G1, ELOB, EPRS1, FIS1, FLNA, GAPVD1, GUCY2C, H2AC7, HEATR1, HNRNPU, HSP90AA1, HSP90AB1, HSPA1B, HSPA1L, HSPA2, HSPA5, HSPA6,
HSPA8, HSPB1, IQGAP1, KIF5A, KLHL12, LARS1, LGALS12, LUZP1, MATR3, MITF, MLST8, MS4A4E, NCOA3, NSFL1C, OXSR1, PCBP1, PCBP2, PCMTD1, PDCD10, PDCD6, PHKA1, PHKA2, PHKB, PHKG2, PKP3,
POLDIP3, RAB43, RARS1, RBM45, RFC5, RFX7, RPL11, RPL19, RPLP0, RPS27A, RPS8, RUVBL1, RUVBL2, SCAPER, SEC13, SEC23IP, SEC31A, SHANK3, SIPA1, SKP1, SMS, TP53BP1, TRIM21, TRIP11, TRIP13,
TSG101, TUBA1B, TUBA1C, TUBA3E, TUBA4A, TUBB, TUBB2A, TUBB4B, TUBB6, TUBB7P, TXN, UBA52, UBXN2A, USP28, VCP, VIM, VPS28, YWHAB, YWHAE, YWHAG, ZNF669
